Gene list: cd99
Organism: Homo sapiens
Source: Harmonizome dataset GeneRIF Biological Term Annotations
Set type: biological term
Association: gene-biological term associations from literature-supported statements describing functions of genes
Measurement: association by literature curation
CD99 molecule. The protein encoded by this gene is a cell surface glycoprotein involved in leukocyte migration, T-cell adhesion, ganglioside GM1 and transmembrane protein transport, and T-cell death by a caspase-independent pathway. In addition, the encoded protein may have the ability to rearrange the actin cytoskeleton and may also act as an oncosuppressor in osteosarcoma. Cyclophilin A binds to CD99 and may act as a signaling regulator of CD99. This gene is found in the pseudoautosomal region of chromosomes X and Y and escapes X-chromosome inactivation. Three transcript variants encoding different isoforms have been found for this gene. [provided by RefSeq, Apr 2013] (NCBI Entrez Gene Database, 4267)

Genes (30):
- SRC (SRC proto-oncogene, non-receptor tyrosine kinase)
- CD247 (CD247 molecule)
- NFKB2 (nuclear factor kappa B subunit 2)
- ALCAM (activated leukocyte cell adhesion molecule)
- PPIA (peptidylprolyl isomerase A)
- PRDM1 (PR/SET domain 1)
- MME (membrane metalloendopeptidase)
- MAPK3 (mitogen-activated protein kinase 3)
- GOLGA4 (golgin A4)
- CXCL16 (C-X-C motif chemokine ligand 16)
- CD99 (CD99 molecule (Xg blood group))
- KLF6 (KLF transcription factor 6)
- PVR (PVR cell adhesion molecule)
- CD5 (CD5 molecule)
- ROCK2 (Rho associated coiled-coil containing protein kinase 2)
- CTNNB1 (catenin beta 1)
- KCMF1 (potassium channel modulatory factor 1)
- MAPK8 (mitogen-activated protein kinase 8)
- ALK (ALK receptor tyrosine kinase)
- MIR30A (microRNA 30a)
- CCR2 (C-C motif chemokine receptor 2)
- PECAM1 (platelet and endothelial cell adhesion molecule 1)
- MMP9 (matrix metallopeptidase 9)
- KIT (KIT proto-oncogene, receptor tyrosine kinase)
- JUN (Jun proto-oncogene, AP-1 transcription factor subunit)
- PTK2 (protein tyrosine kinase 2)
- F11R (F11 receptor)
- MAPK1 (mitogen-activated protein kinase 1)
- CDH1 (cadherin 1)
- EWSR1 (EWS RNA binding protein 1)
